Cell type: Atypical memory B cell, Venous blood
Species: Homo sapiens
Database: CellMarker 2.0
Cell Ontology: CL:0000787
Papers: A positive correlation between atypical memory B cells and Plasmodium falciparum transmission intensity in cross-sectional studies in Peru and Mali. PloS one 2011 (PMID 21264245)
Tissue: Venous blood
Condition: normal

Marker genes (5):
- CD19 (CD19 molecule): experiment (PMID 21264245)
- CD27 (CD27 molecule): experiment (PMID 21264245)
- CR2 (complement C3d receptor 2): reported as CD21; experiment (PMID 21264245)
- MME (membrane metalloendopeptidase): reported as CD10; experiment (PMID 21264245)
- MS4A1 (membrane spanning 4-domains A1): reported as CD20; experiment (PMID 21264245)
